Organism: Homo sapiens
Source: Harmonizome dataset Roadmap Epigenomics Histone Modification Site Profiles (part 1 of 2)
Set type: histone modification site profile
Association: gene-histone modification site profile associations by modification of histone near gene in cell or tissue
Measurement: histone DNA-binding by ChIP-seq

Genes (4941):
A4GALT, AADAT, AAGAB, AAMDC, AAR2, AARS1, AARSD1, AASS, AATF, ABCA2, ABCA3, ABCA5, ABCB7, ABCC13, ABCC3, ABCC4, ABCD1, ABCD3, ABCE1, ABCG4, ABHD10, ABHD12, ABHD13, ABHD17B, ABHD18,
ABHD5, ABHD6, ABI1, ABI2, ABITRAM, ABL1, ABL2, ABLIM1, ABRAXAS1, ABRAXAS2, ABT1, ABTB1, ABTB3, ACAD10, ACAD9, ACADM, ACADVL, ACAP1, ACAP2, ACAT2, ACBD4, ACBD6, ACE, ACER2, ACHE,
ACOT1, ACOT4, ACOX3, ACP3, ACP6, ACRBP, ACSF2, ACSL4, ACSM3, ACTB, ACTR10, ACTR3C, ACTR5, ACVR1, ACVR1C, ACVR2A, ADAM22, ADAM8, ADAM9, ADAMTS14, ADAMTS3, ADAMTS6, ADAMTS7, ADAMTSL1, ADAMTSL5,
ADAP2, ADAR, ADCK1, ADCY4, ADCY5, ADGRA3, ADGRD1, ADGRF3, ADGRG5, ADGRL1, ADH5, ADH6, ADI1, ADIPOR2, ADK, ADNP, ADNP2, ADORA1, ADORA2B, ADRA2A, ADRM1, ADSS1, AEBP2, AFAP1, AFAP1L1,
AGAP3, AGBL2, AGBL3, AGGF1, AGL, AGMAT, AGMO, AGO1, AGPAT3, AGPAT4, AGPAT5, AGT, AGTPBP1, AHCTF1, AHCY, AHCYL2, AHDC1, AHI1, AHI1-DT, AHNAK2, AHSA1, AIFM1, AIFM3, AIG1, AIM2,
AK7, AK8, AK9, AKAP10, AKAP11, AKAP13, AKAP5, AKAP7, AKAP8, AKIP1, AKR1B1, AKR1C4, AKR1E2, AKT1S1, AKTIP, ALDH18A1, ALDH1L2, ALDH3A2, ALDH5A1, ALDH6A1, ALDH9A1, ALDOA, ALDOB, ALG1, ALG10,
ALG10B, ALG11, ALG12, ALG3, ALG5, ALG6, ALG8, ALKBH6, ALOX5AP, ALS2CL, AMACR, AMDHD1, AMER1, AMIGO1, AMMECR1L, AMN1, AMOT, AMPD3, ANAPC1, ANAPC10, ANAPC13, ANAPC15, ANAPC2, ANAPC4, ANAPC7,
ANGPTL1, ANKEF1, ANKH, ANKIB1, ANKLE2, ANKRD13A, ANKRD17, ANKRD22, ANKRD24, ANKRD26, ANKRD27, ANKRD28, ANKRD29, ANKRD31, ANKRD36, ANKRD36B, ANKRD39, ANKRD6, ANKS3, ANKZF1, ANLN, ANO5, ANXA13, ANXA2R, ANXA3,
ANXA5, ANXA7, AOPEP, AP1M1, AP1M2, AP1S2, AP1S3, AP2A1, AP3M1, AP3S1, AP4E1, AP5M1, AP5Z1, APAF1, APBA1, APBA3, APBB2, APC, APEX2, APH1B, APIP, APLP2, APOBEC3C, APOBEC3F, APOBEC3H,
APOC2, APOE, APOL6, APOM, APOOL, APPBP2, APRT, APTX, AQR, ARAP1, ARAP3, ARB2A, ARF3, ARFGAP1, ARFGAP2, ARFIP1, ARFIP2, ARG2, ARHGAP1, ARHGAP11A, ARHGAP19, ARHGAP19-SLIT1, ARHGAP22, ARHGAP26, ARHGAP33,
ARHGAP4, ARHGAP45, ARHGAP5-AS1, ARHGEF10L, ARHGEF18, ARHGEF19, ARHGEF28, ARHGEF40, ARID2, ARID3A, ARID4A, ARID4B, ARID5B, ARIH1, ARIH2, ARK2N, ARL1, ARL11, ARL15, ARL16, ARL5C, ARL6, ARMC10, ARMC2, ARMC3,
ARMC9, ARMH1, ARMH4, ARRDC1-AS1, ARSA, ARSJ, ARSK, ART5, ARV1, ARVCF, AS3MT, ASAH2B, ASAP3, ASB1, ASB6, ASB7, ASB8, ASCC2, ASF1A, ASIC1, ASNS, ASNSD1, ASTE1, ASXL2, ATAD2B,
ATAD3A, ATAD3B, ATF1, ATF2, ATF5, ATF6, ATF6B, ATG12, ATG14, ATG16L2, ATG2B, ATG4A, ATG4C, ATG4D, ATG9A, ATIC, ATL2, ATMIN, ATP10D, ATP11A, ATP13A2, ATP1A1-AS1, ATP1B3, ATP23, ATP2C1,
ATP5IF1, ATP5MG, ATP5MJ, ATP5PB, ATP5PF, ATP6AP2, ATP6V0CP3, ATP6V0E2, ATP6V1E1, ATP7B, ATP8B2, ATP9A, ATP9B, ATPSCKMT, ATRIP, ATRX, ATXN1L, AURKA, AURKB, AVEN, AXDND1, B3GALT2, B3GAT3, B3GNT1, B3GNT4,
B3GNT7, B3GNT9, B4GALT6, BACC1, BACE2, BACH2, BAD, BAG1, BAIAP2L2, BAIAP3, BANF1, BANK1, BAP1, BASP1, BASP1-AS1, BAX, BAZ1B, BBOF1, BBS1, BBS10, BBS12, BBS4, BBS7, BBS9, BCAM,
BCAS2, BCAS3, BCAS4, BCCIP, BCL10, BCL2L15, BCL9, BCLAF1, BCO1, BCO2, BCS1L, BEX4, BICC1, BICD1, BICDL2, BIN2, BIRC5, BKGD, BLM, BLMH, BLOC1S2, BLOC1S5, BLOC1S5-TXNDC5, BLOC1S6, BLTP3B,
BLVRA, BLZF1, BMAL1, BMAL2, BMI1, BMP3, BMP8B, BMS1, BMS1P4, BNC2, BNIP1, BNIP2, BNIP5, BOC, BOD1, BOD1L1, BOK-AS1, BOP1, BORA, BORCS7, BORCS7-ASMT, BPHL, BPNT1, BRAP, BRCA1,
BRCC3, BRD3OS, BRD8, BRF1, BRF2, BRIP1, BRIX1, BRMS1L, BRPF3, BSN, BSN-DT, BSPRY, BST1, BST2, BTBD10, BTBD2, BTBD3, BTBD6, BTBD7, BTBD8, BTBD9, BTC, BTF3L4, BTG2, BTLA,
BTN3A3, BUB1, BUB1B, BUD13, BUD31, BYSL, C10orf88, C11ORF48, C11orf52, C11orf65, C11orf71, C12orf60, C14orf132, C15orf61, C16orf46, C16orf54, C16orf95, C17orf75, C18ORF21, C19orf33, C19orf44, C19orf47, C19orf48P, C19orf73, C1GALT1C1,
C1orf122, C1orf226, C1orf50, C1orf53, C1orf56, C1orf74, C1QBP, C1QL4, C1QTNF1, C1QTNF2, C1RL, C1S, C20orf96, C21orf58, C22orf23, C2CD4B, C2orf15, C2orf42, C3orf18, C3orf38, C3orf80, C4orf33, C4orf36, C4orf46, C4orf51,
C5orf22, C5orf24, C5orf34, C5orf52, C5orf63, C8G, C8orf48, C9orf163, C9orf43, C9orf78, C9orf85, CA12, CA13, CA14, CA5B, CAB39L, CABIN1, CABLES1, CABYR, CACHD1, CACNA1D, CACNA2D1, CACNA2D4, CACNB1, CACNB2,
CACUL1, CACYBP, CADM4, CALB2, CALCRL, CALML4, CALR3, CAMK4, CAMKK2, CAMLG, CAMSAP3, CAMTA2, CAND2, CANX, CAPG, CAPN10, CAPN13, CAPN15, CAPRIN2, CAPS2, CARD19, CARF, CARMIL1, CARMIL2, CARMIL3,
CASK, CASP12, CASP2, CASP3, CASP8AP2, CASS4, CAV1, CAV2, CBFA2T2, CBFB, CBL, CBLC, CBY1, CC2D1B, CC2D2A, CC2D2B, CCDC121, CCDC122, CCDC124, CCDC13, CCDC134, CCDC136, CCDC138, CCDC144BP, CCDC15,
CCDC159, CCDC163, CCDC169, CCDC169-SOHLH2, CCDC170, CCDC171, CCDC175, CCDC180, CCDC184, CCDC186, CCDC191, CCDC24, CCDC28A, CCDC28B, CCDC38, CCDC39, CCDC42, CCDC43, CCDC62, CCDC7, CCDC82, CCDC83, CCDC87, CCL25, CCN2,
CCNB1, CCNB2, CCND1, CCNDBP1, CCNE1, CCNE2, CCNF, CCNI, CCNJ, CCNK, CCNQ, CCNT2, CCS, CCT2, CCT5, CCT6A2P, CCT6B, CCT7, CCZ1B, CD101, CD226, CD248, CD27, CD2BP2, CD300LD-AS1,
CD320, CD37, CD3G, CD4, CD52, CD58, CD82, CD8A, CD99L2, CDAN1, CDC14B, CDC20B, CDC23, CDC25A, CDC27, CDC34, CDC37L1, CDC5L, CDCA2, CDCA3, CDCA4, CDCA5, CDH11, CDHR5, CDK11A,
CDK11B, CDK16, CDK19, CDK20, CDK3, CDK4, CDK5RAP1, CDK5RAP2, CDK7, CDKAL1, CDKL1, CDKL2, CDKL5, CDKN2A, CDKN2B-AS1, CDR2L, CDT1, CDYL2, CEACAM6, CEBPB, CEBPE, CEBPZ, CECR3, CENATAC, CENPA,
CENPC, CENPF, CENPH, CENPK, CENPL, CENPM, CENPQ, CENPU, CEP104, CEP112, CEP126, CEP131, CEP152, CEP170, CEP170B, CEP19, CEP192, CEP20, CEP290, CEP350, CEP41, CEP43, CEP44, CEP55, CEP57,
CEP70, CEP76, CEP83, CEP89, CERCAM, CERKL, CERS2, CES3, CETN4P, CFAP206, CFAP20DC, CFAP263, CFAP299, CFAP300, CFAP36, CFAP410, CFAP418, CFAP43, CFAP44, CFAP45, CFAP61, CFAP69, CFAP70, CFI, CFLAR-AS1,
CFTR, CGGBP1, CGN, CGNL1, CHAC1, CHAC2, CHAF1B, CHAMP1, CHCHD1, CHCHD4, CHCHD5, CHCHD6, CHCHD7, CHCT1, CHD3, CHD6, CHFR, CHIC1, CHKB, CHKB-CPT1B, CHLSN, CHM, CHMP4A, CHPF, CHRD,
CHRNA5, CHRNA7, CHST10, CHST6, CHTF18, CHUK, CHURC1, CHURC1-FNTB, CIAO3, CIAPIN1, CIB2, CIBAR1, CIBAR1-DT, CIDECP1, CIMAP1C, CIMAP3, CIMIP5, CIMIP6, CIP2A, CIRSR, CISD2, CISD3, CIT, CKAP2, CKAP2L,
CKLF, CKLF-CMTM1, CKMT2, CLBA1, CLCN3, CLDN1, CLDN11, CLDN12, CLDN9, CLEC16A, CLEC2B, CLGN, CLHC1, CLIC4, CLIP1, CLIP2, CLIP4, CLMN, CLMP, CLN6, CLP1, CLSPN, CLSTN1, CLSTN3, CLUHP3,
CLYBL, CMAHP, CMAS, CMC1, CMC4, CMPK1, CMPK2, CMSS1, CMTM2, CMTM7, CMTM8, CMTR1, CMTR2, CMYA5, CNEP1R1, CNN1, CNOT3, CNOT6, CNOT9, CNPPD1, CNPY2, CNPY4, CNTLN, CNTN1, COA1,
COA4, COA5, COA6, COBL, COBLL1, COG6, COG7, COG8, COIL, COL12A1, COL14A1, COL1A2, COL6A4P1, COL8A2, COMMD10, COMMD2, COMMD4, COMMD6, COMMD8, COMTD1, COPB1, COPB2, COPE, COPG1, COPG2,
COPS2, COPS9, COQ10B, COQ5, COQ6, COQ7, CORIN, CORO1A, CORO1C, COX11, COX15, COX16, COX20, COX4I1, COX6A1, COX6C, COX7A2, COX7A2L, COXFA4L3, CPAP, CPE, CPEB3, CPEB4, CPLANE1, CPLANE2,
CPNE8, CPS1, CPSF3, CPSF7, CPTP, CR2, CRABP2, CRACR2A, CRAT, CRBN, CREB1, CREB3L1, CREB3L3, CREB3L4, CREBL2, CREBRF, CREBZF, CRELD1, CRELD2, CRIP2, CRIP3, CRIPT, CRLS1, CRPPA, CRTC1,
CRYL1, CRYZ, CSF2RB, CSF3, CSNK1G1, CSPG4, CSRNP3, CSTF1, CSTF2, CSTF2T, CSTPP1, CTC1, CTDP1, CTDSPL, CTH, CTNNA1, CTNNAL1, CTNS, CTR9, CTSL, CTSO, CTTN, CTU1, CUL2, CUL4A,
CUL9, CUTC, CUX1, CWC15, CWC22, CWC25, CWC27, CWF19L1, CWF19L2, CXADR, CXCL14, CXCL2, CXCL3, CXXC4, CYB561, CYB5B, CYB5R2, CYB5R4, CYBA, CYBRD1, CYC1, CYCS, CYFIP1, CYFIP2, CYP1A1,
CYP2D6, CYP2J2, CYP2U1, CYP39A1, CYP4A11, CYP4F11, CYP4F12, CYP4V2, CYP7B1, CYRIB, CYTH2, CZIB, D2HGDH, DAAM1, DACT1, DACT3, DAGLA, DAGLB, DAPP1, DARS2, DBF4, DBF4B, DBI, DBN1, DBNL,
DBT, DCAF16, DCAF17, DCAF4, DCAF5, DCAF6, DCBLD2, DCDC1, DCDC2B, DCHS1, DCLRE1A, DCP2, DCTD, DCTN2, DCTN4, DCTN5, DCTN6, DCUN1D1, DDB1, DDN, DDOST, DDX10, DDX11L2, DDX12P, DDX18,
DDX20, DDX23, DDX49, DDX50, DDX54, DDX55, DDX59, DDX6, DDX60, DDX60L, DEAF1, DECR1, DECR2, DEDD, DEF8, DEGS1, DELE1, DEMA1, DENND2B, DENND2C, DENND3, DENND4A, DENND5A, DENND6A, DENND6B,
DENR, DEPDC1, DEPDC1B, DEPDC7, DERL2, DET1, DFFB, DGAT2, DGCR6L, DGCR8, DGKH, DHDDS, DHFR, DHPS, DHRS3, DHRS4, DHRS4L1, DHRS7, DHX29, DHX30, DHX36, DHX38, DHX40, DHX57, DIP2C,
DIRAS2, DIRAS3, DIS3, DIS3L, DIS3L2, DISC1, DKC1, DKK1, DKK4, DLC1, DLG4, DLL1, DMAC1, DMAP1, DMRTA1, DMWD, DMXL1, DNAAF1, DNAAF10, DNAAF11, DNAAF19, DNAAF8, DNAAF9, DNAH1, DNAH14,
DNAH3, DNAI3, DNAI7, DNAJA4, DNAJB2, DNAJB4, DNAJC10, DNAJC11, DNAJC14, DNAJC17, DNAJC18, DNAJC19, DNAJC24, DNAJC27, DNAJC27-AS1, DNAJC28, DNAJC5, DNAL1, DNAL4, DNALI1, DNASE1L1, DNM3, DNM3OS, DNMT3B, DNTTIP1,
DOC2GP, DOCK2, DOCK4, DOCK9, DOK2, DPCD, DPEP1, DPEP2, DPH5, DPH6, DPM1, DPY19L2, DPY19L2P2, DPY19L3, DPY19L4, DPY30, DRAM1, DRC2, DRG2, DROSHA, DSCC1, DSE, DSEL, DSG2, DSG3,
DTD1, DTD2, DTNB, DTWD1, DTX3, DTX3L, DTYMK, DUS2, DUS3L, DUS4L, DUSP10, DUSP15, DUSP19, DUSP23, DUSP3, DUSP4, DUSP7, DYM, DYNC1H1, DYNC2H1, DYNC2I2, DYNC2LI1, DYNLRB1, DYNLRB2, DYNLT2,
DYNLT3, DYRK1A, DYRK3, DYSF, DZANK1, DZIP3, E2F2, E2F3, E2F5, E2F6, E2F7, E2F8, EAF2, EBP, EBPL, ECE2, ECHDC2, ECI1, ECI2, ECM1, ECM2, ECPAS, ECT2L, EDC3, EDIL3,
EDN2, EEF1AKMT1, EEF1AKMT2, EEF1E1, EEF1E1-BLOC1S5, EEF1G, EEF2KMT, EFCAB13, EFCAB6, EFCAB7, EFHD1, EFL1, EFNA4, EFS, EFTUD2, EHD3, EHHADH, EI24, EID1, EID2B, EID3, EIF1AD, EIF1AY, EIF2AK2, EIF2AK3,
EIF2AK4, EIF2B2, EIF2B3, EIF2B4, EIF2S2, EIF2S3, EIF3B, EIF3E, EIF3F, EIF3J, EIF3K, EIF3M, EIF4A1, EIF4ENIF1, EIF5A2, EIF5B, ELAPOR2, ELK1, ELK4, ELMO3, ELMOD2, ELN, ELOF1, ELP1, ELP3,
ELP4, ELP6, EMB, EMBP1, EMC1, EMC2, EMC3, EMC4, EMC7, EMC8, EMD, EML5, EML6, ENAH, ENDOG, ENHO, ENOSF1, ENPP1, ENPP4, ENPP7, ENTPD5, ENTPD7, ENTREP2, ENTREP3, EOLA1,
EP400, EP400P1, EPB41L4A, EPB41L5, EPC1, EPC2, EPCIP-AS1, EPG5, EPHA3, EPHB6, EPM2A, EPOP, EPRS1, ERAL1, ERBIN, ERC1, ERCC1, ERCC2, ERCC3, ERCC6, ERCC6L2, ERCC6L2-AS1, ERCC8, ERG28, ERH,
ERI1, ERI2, ERICH4, ERICH6, ERLIN2, ERLN, ERMARD, ERMN, ERN2, ERP44, ERVMER34-1, ESAM, ESCO2, ESD, ESR2, ESRRA, ETAA1, ETFDH, ETFRF1, ETNK2, ETV5, EXD2, EXD3, EXO1, EXO5,
EXOC5, EXOC6B, EXOSC1, EXOSC10, EXOSC4, EXOSC5, EXOSC7, EXPH5, EXT2, EXTL3, FA2H, FAAH2, FAAP100, FAAP24, FABP1, FADS3, FAF2, FAH, FAM111B, FAM120B, FAM124A, FAM135A, FAM13B, FAM149A, FAM156A,
FAM161A, FAM161B, FAM167A, FAM168A, FAM168B, FAM169BP, FAM171A1, FAM174A, FAM185A, FAM201A, FAM204A, FAM20A, FAM216A, FAM218A, FAM219A, FAM220A, FAM227B, FAM229B, FAM234B, FAM241B, FAM24B, FAM24B-CUZD1, FAM32A, FAM3C, FAM47E-STBD1,
FAM50B, FAM53A, FAM66B, FAM76A, FAM78B, FAM86C1P, FAM86DP, FAM86EP, FAM86FP, FAM89A, FAM90A1, FAM91A1, FAN1, FANCB, FANCC, FANCD2, FANCF, FANCL, FANCM, FASTKD2, FAT4, FBF1, FBH1, FBLIM1, FBP2,
FBXL12, FBXL18, FBXL19-AS1, FBXL20, FBXO16, FBXO17, FBXO25, FBXO32, FBXO33, FBXO36, FBXO4, FBXO43, FBXO44, FBXO47, FBXO48, FBXO5, FBXO6, FBXO7, FBXW4, FBXW5, FBXW9, FCHO1, FCHSD1, FCRL5, FDX2,
FDXR, FECH, FEM1A, FEN1, FERMT2, FERMT3, FERRY3, FFAR2, FGD3, FGD6, FGF10, FGF14-IT1, FGF18, FGF8, FGFR2, FGGY, FHIP1A, FHIP1B, FHIP2B, FHIT, FIBCD1, FIG4, FIRRM, FITM2, FKBP15,
FKBP1B, FKBP8, FKRP, FKTN, FLCN, FLII, FLJ30679, FLJ33534, FLJ36777, FLOT2, FLYWCH2, FMC1, FMN1, FMNL2, FMO4, FMOD, FN3K, FNBP1L, FNIP1, FNTA, FNTB, FOXA2, FOXA3, FOXF2, FOXK2,
FOXL1, FOXM1, FOXN3, FOXO4, FOXRED2, FPGT, FPGT-TNNI3K, FRA10AC1, FRAS1, FRG1BP, FRMD3, FRMPD1, FRRS1, FRY, FRZB, FSD1L, FSIP1, FTCDNL1, FTL, FUBP3, FUCA1, FUNDC1, FUS, FUT2, FXYD1,
FXYD5, FZD3, FZD4, FZD8, G6PD, GABPA, GABRA2, GABRE, GADD45G, GAK, GALC, GALE, GALK2, GALNS, GALNT11, GALNT3, GALNT7, GALNT8, GAN, GANC, GARIN5A, GARRE1, GART, GAS1, GAS2L1,
GAS2L3, GAS7, GASK1A, GATAD1, GATB, GATC, GBE1, GBGT1, GBP4, GCC1, GCDH, GCN1, GCSH, GDAP1, GDPD5, GEMIN6, GET1, GFOD2, GFOD3P, GGACT, GGH, GHITM, GHR, GIMAP4, GIMAP8,
GINM1, GINS2, GINS4, GIPC1, GIPC2, GJB1, GKAP1, GLB1, GLB1L2, GLCE, GLDC, GLI1, GLI3, GLIPR1, GLMN, GLMP, GLO1, GLOD4, GLRX3, GLRX5, GLT8D1, GLT8D2, GMCL1, GMEB1, GMFB,
GMFG, GMIP, GMPPA, GMPPB, GMPR, GNA12, GNAS-AS1, GNB4, GNL2, GNL3L, GNMT, GNPNAT1, GOLGA1, GOLGA3, GOLGA5, GOLGA7B, GOLGA8B, GOLM2, GOLPH3L, GOLT1B, GON7, GOPC, GORAB, GOSR1, GOT1,
GOT2, GPALPP1, GPAM, GPAT3, GPATCH11, GPATCH3, GPATCH8, GPCPD1, GPKOW, GPN1, GPN3, GPR107, GPR108, GPR137B, GPR153, GPR161, GPR176, GPR18, GPR21, GPRASP3, GPS1, GPSM2, GPT2, GPX1, GRAMD1C,
GRHL1, GRIN2D, GRIPAP1, GRK3, GRK4, GRPEL1, GRPEL2, GRTP1, GSDMD, GSDME, GSS, GSTCD, GSTO2, GSTT1, GTF2B, GTF2E1, GTF2E2, GTF2F1, GTF2F2, GTF2H3, GTF2H5, GTF3C1, GTF3C3, GTF3C5, GTF3C6,
GTPBP1, GTPBP10, GTPBP4, GTPBP8, GUCA2B, GUCY1B1, GUSBP2, GUSBP4, GUSBP5, GXYLT1, H1-5, H1-9P, H2AC14, H2AC15, H2AC17, H2AC20, H2AZ2, H2BC14, H2BC17, H2BC18, H2BC21, H2BC26, H2BC5, H3-3A, H3C6,
H3C7, H3P6, H4C1, H4C3, HABP4, HACD1, HACD2, HACD4, HACE1, HACL2, HAR1B, HARS1, HARS2, HAS2, HAUS5, HAUS7, HAX1, HBEGF, HBP1, HBS1L, HCG11, HCG25, HCN3, HDAC1, HDAC11,
HDAC2, HDAC3, HDAC4, HDAC6, HDDC3, HDGFL2, HDGFL3, HDHD2, HDLBP, HDX, HEATR5B, HEATR6, HECTD1, HECTD2, HELB, HELLS, HELZ, HELZ2, HENMT1, HERC3, HERC5, HERC6, HES2, HEXA, HEXIM2,
HGS, HIBADH, HIF1A, HIGD2B, HILPDA, HIP1, HIRA, HIVEP3, HJURP, HLA-H, HLA-L, HLCS, HLF, HLTF, HMBS, HMCES, HMCN1, HMG20B, HMGA2, HMGB2, HMGCL, HMGCR, HMGN1, HMGN2, HMGN5,
HMGXB3, HMGXB4, HMOX1, HNF1A, HNF4A, HNRNPA1L2, HNRNPA3, HNRNPDL, HNRNPH2, HNRNPH3, HOMER1, HOMER3, HOOK3, HOPX, HOXD1, HP1BP3, HPF1, HPGD, HPRT1, HRAS, HRH2, HROB, HS3ST1, HSD11B1L, HSD11B2,
HSD17B10, HSD17B14, HSD17B7P2, HSD3B7, HSD52, HSDL1, HSF1, HSPA13, HSPA14, HSPA2, HSPA6, HSPA9, HSPB7, HSPD1, HSPE1, HSPE1-MOB4, HTRA1, HTT, HTT-AS, HYAL2, HYAL3, HYCC2, HYI, HYKK, IAH1,
IBTK, ICA1, ICA1L, ICAM1, ICAM2, ICAM3, ID2, IDE, IDH3B, IDH3G, IDO1, IDS, IER3, IFI27, IFI27L2, IFI35, IFI44L, IFI6, IFIH1, IFIT5, IFT140, IFT172, IFT22, IFT27, IFT52,
IFT54, IFT56, IFT57, IFT70A, IFT70B, IFT74, IFT81, IGF1R, IGF2BP2, IGFBP4, IGHMBP2, IGLL5, IGSF23, IGSF8, IGSF9, IKBKB, IKZF2, IKZF3, IL10RB, IL12A, IL12RB1, IL13RA1, IL17D, IL17RA, IL18,
IL22RA1, IL27RA, IL3RA, IL6ST, IL7, ILDR1, ILDR2, ILF3, IMMP1L, IMP4, IMPA1, IMPA2, IMPACT, ING3, ING4, ING5, INGX, INIP, INKA1, INKA2, INMT, INMT-MINDY4, INO80, INPP4B, INPP5A,
INPP5B, INPP5F, INPP5J, INSIG2, INTS10, INTS11, INTS12, INTS14, INTS15, INTS4, INTS5, INTS6, INTS6L, INTS8, INTU, INVS, IP6K1, IPMK, IPO13, IPO9, IPPK, IQCB1, IQCC, IQCH, IRAG1,
IRAG1-AS1, IRAK1, IRAK1BP1, IRAK2, IRAK4, IRF2, IRF5, IRGQ, ISG20, ISG20L2, IST1, ISY1, ISY1-RAB43, ITCH, ITGA2, ITGAL, ITGAX, ITGB1BP1, ITGB3, ITGB3BP, ITGB5, ITM2A, ITPR1, ITPR2, ITSN1,
JADE1, JAGN1, JAK1, JAZF1, JCHAIN, JHY, JKAMP, JMJD1C, JMJD4, JMJD7, JMJD7-PLA2G4B, JOSD2, JPH1, JPH2, JPT2, JPX, JRK, JRKL, KANK1, KANK3, KANSL2, KAT7, KATNAL1, KATNB1, KATNBL1,
KBTBD7, KBTBD8, KCMF1, KCNE1, KCNIP1, KCNJ10, KCNJ5, KCNJ5-AS1, KCNMB4, KCNQ1, KCNQ4, KCNQ5, KCNS3, KCNT2, KCTD11, KCTD13, KCTD15, KCTD18, KCTD19, KCTD2, KCTD20, KCTD5, KCTD6, KCTD9, KDF1,
KDM1A, KDM4D, KDM5D, KDM6A, KDSR, KGD4, KHDC1, KHDRBS1, KIAA0513, KIAA0753, KIAA1143, KIAA1328, KIAA1549, KIAA1586, KIAA1614, KIAA1755, KIDINS220, KIF12, KIF14, KIF15, KIF18B, KIF1B, KIF20A, KIF20B, KIF21A,
KIF23, KIF24, KIF25, KIF26B, KIF27, KIF3B, KIF3C, KIF4A, KIF5A, KIF6, KIFAP3, KIFBP, KITLG, KIZ, KL, KLF8, KLHDC1, KLHDC9, KLHL11, KLHL12, KLHL2, KLHL25, KLHL27, KLHL3, KLHL32,
KLHL36, KMT2C, KMT2E, KMT5A, KNL1, KPNA2, KPNA4, KPNA5, KRABD3, KRABD4, KRAS, KREMEN1, KRIT1, KRT222, KRT8, KRTAP12-3, KTI12, KTN1, KTN1-AS1, KY, KYAT1, KYAT3, L3HYPDH, L3MBTL4, LACC1,
LAMA2, LAMA3, LAMB2, LAMC2, LAMP1, LAMTOR5, LANCL1, LANCL2, LAPTM4B, LARP1B, LARP7, LARS1, LARS2, LATS1, LATS2, LCA5, LCOR, LCORL, LDAF1, LDAH, LEKR1, LEPR, LEPROT, LETM1, LETMD1,
LFNG, LGALS8-AS1, LGALS9C, LGALSL, LGMN, LGR5, LIF, LIG1, LIG4, LILRB1, LIN52, LIN7C, LINC00092, LINC00111, LINC00173, LINC00240, LINC00313, LINC00339, LINC00426, LINC00467, LINC00475, LINC00479, LINC00482, LINC00511, LINC00574,
LINC00612, LINC00652, LINC01465, LINC01816, LINC02716, LINC02872, LINC02913, LINC03042, LINS1, LIPH, LIPT2, LLGL1, LLPH, LMAN2L, LMBR1, LMBRD2, LMF2, LMNTD2, LNX2, LOC100128164, LOC100128531, LOC100130093, LOC100130950, LOC100130987, LOC100131655,
LOC100131691, LOC100132356, LOC100134868, LOC100240735, LOC100268168, LOC100270746, LOC100270804, LOC100272217, LOC100287015, LOC100288069, LOC100288846, LOC100288911, LOC100288974, LOC100289230, LOC100289361, LOC100289561, LOC100499484, LOC100499489, LOC100505666, LOC100505795, LOC100506178, LOC100506207, LOC100507053, LOC100507156, LOC100507250,
LOC100507373, LOC100507462, LOC100507564, LOC100630923, LOC150776, LOC155060, LOC220729, LOC283922, LOC284023, LOC285074, LOC285626, LOC339803, LOC344967, LOC389705, LOC389765, LOC399815, LOC400548, LOC439994, LOC440461, LOC440700, LOC441242, LOC554223, LOC642236, LOC642846, LOC643542,
LOC645434, LOC645513, LOC646626, LOC646762, LOC648987, LOC652276, LOC653486, LOC728175, LOC728613, LOC728730, LOC728743, LOC728752, LOC728819, LOC729506, LOC81691, LOC91450, LONRF1, LOXL4, LPAR2, LPAR5, LPGAT1, LPIN3, LRAT, LRFN3, LRG1,
LRGUK, LRIF1, LRIG2, LRP10, LRP11, LRP12, LRP3, LRP6, LRPAP1, LRRC14B, LRRC27, LRRC28, LRRC31, LRRC34, LRRC36, LRRC40, LRRC42, LRRC47, LRRC49, LRRC61, LRRC8A, LRRC8C, LRRC8C-DT, LRRC8E, LRRIQ3,
LRRK2, LRRN1, LRRN4CL, LSG1, LSM10, LSR, LTBP1, LXN, LY6E, LY6E-DT, LY6S-AS1, LY75, LY75-CD302, LYAR, LYPD6B, LYPLA2, LYRM2, LYRM4, LYRM9, LYSET, LYSMD1, LYSMD4, LYVE1, LYZL6, LZTR1,
LZTS3, M6PR, MAB21L3, MAB21L4, MACROD1, MACROH2A2, MAD1L1, MAFF, MAGEH1, MAGI2, MAGOH, MAIP1, MAK, MAK16, MALAT1, MALSU1, MAML1, MAN1C1, MAN2A2, MAN2B2, MANBA, MANBAL, MANEA, MANSC1, MAP1A,
MAP1LC3A, MAP1LC3B2, MAP2K7, MAP3K10, MAP3K6, MAP4K1, MAP4K3, MAP4K5, MAP6D1, MAP7, MAPK4, MAPK8IP3, MAPK9, MAPKAPK5, MAPKAPK5-AS1, MAPRE3, MAPT, MARCHF3, MARCHF5, MARCHF6, MARK1, MARK4, MARVELD2, MARVELD3, MASP1,
MAST2, MASTL, MATCAP2, MAU2, MBD3, MBIP, MBLAC1, MBLAC2, MBNL3, MBOAT7, MBTD1, MBTPS2, MCC, MCCC1, MCCC2, MCEE, MCF2L, MCF2L2, MCFD2, MCM2, MCM7, MCM8, MCMBP, MCMDC2, MCOLN1,
MCOLN2, MCPH1, MCRIP1, MDH1, MDH2, MDM2, MDN1, MDS2, ME1, ME2, MEAF6, MECR, MED10, MED11, MED13L, MED16, MED19, MED20, MED23, MED26, MED29, MED31, MED4, MED6, MED7,
MELK, MELTF-AS1, MET, METAP1D, METTL13, METTL14, METTL16, METTL17, METTL18, METTL21A, METTL24, METTL25B, METTL2A, METTL2B, MEX3A, MEX3B, MFAP3L, MFGE8, MFN1, MFSD6, MFSD6L, MFSD8, MGAM, MGAT2, MGC16275,
MGC72080, MGMT, MGP, MGST1, MIA2, MIB1, MIB2, MICAL1, MICAL3, MICU3, MIF4GD, MIGA1, MIIP, MINDY1, MINDY3, MINDY4, MIPEP, MIPOL1, MIR100HG, MIR1248, MIR125B1, MIR148A, MIR152, MIR1539, MIR1915,
MIR199A2, MIR19A, MIR19B1, MIR20A, MIR210, MIR2277, MIR23A, MIR24-2, MIR27A, MIR3131, MIR3178, MIR3184, MIR3197, MIR326, MIR3649, MIR3650, MIR3656, MIR3665, MIR3684, MIR375, MIR3917, MIR423, MIR425, MIR4254, MIR4260,
MIR4322, MIR4469, MIR4482, MIR4519, MIR4664, MIR4683, MIR4684, MIR4708, MIR4749, MIR4754, MIR4767, MIR4781, MIR4783, MIR4792, MIR589, MIR611, MIR641, MIR648, MIR661, MIR718, MIR92A1, MIRLET7I, MIS18A, MISO1, MITD1,
MIX23, MKS1, MLF1, MLLT3, MLYCD, MMAA, MMAB, MMGT1, MMP19, MMRN2, MMS19, MMS22L, MMUT, MN1, MOAP1, MOB1A, MOB1B, MOB3B, MOCOS, MOCS2, MOGAT3, MON1B, MON2, MORN2, MORN4,
MOSMO, MOSPD1, MOSPD2, MOXD1, MPHOSPH10, MPHOSPH6, MPHOSPH8, MPP3, MPV17, MPV17L2, MRAP2, MRC2, MRI1, MRM3, MRNIP, MROH8, MRPL1, MRPL11, MRPL12, MRPL17, MRPL19, MRPL21, MRPL3, MRPL30, MRPL32

Set: H3K9ac_Duodenum Mucosa
